# ribokinase activity

Organism: Rattus norvegicus
Source: Gene Ontology annotations
Aspect: molecular function
Evidence codes: IBA biological aspect of ancestor; IEA electronic annotation; ISO sequence orthology

Catalysis of the reaction: ATP + D-ribose = ADP + D-ribose 5-phosphate.

Genes annotated directly (1):
- Rbks (ribokinase): enables, IEA; IBA; ISO

Identifier: GO:0004747
Parent terms: is a phosphotransferase activity, alcohol group as acceptor; is a carbohydrate kinase activity
